# drug metabolic process

Organism: Homo sapiens
Source: miEAA, miRPathDB GO Biological process mature

microRNAs (6):
hsa-miR-125b-5p hsa-miR-143-3p hsa-miR-422a hsa-miR-155-5p hsa-miR-146a-5p hsa-miR-125a-5p
